TMEM183BP (Homo sapiens): relations recorded in curated interaction databases

TMEM183BP interacts with HNRNPL (BioGRID) [PMID 28611215].